Organism: Caenorhabditis elegans
Source: Alliance of Genome Resources disease annotations
Evidence codes: IEA electronic annotation

Associated genes (1):
- tbg-1 (Tubulin gamma chain): implicated via orthology, IEA based on TUB4 (Sce), TUBG1 (Hsa), Tubg1 (Mmu)

Disease: complex cortical dysplasia with other brain malformations 4
A complex cortical dysplasia with other brain malformations that has material basis in autosomal dominant inheritance of heterozygous mutation in the tubulin gamma 1 gene on chromosome 17q21.
Identifier: DOID:0090138
Synonyms: CDCBM4
Parent terms: is a autosomal dominant disease; is a complex cortical dysplasia with other brain malformations
